osteogenesis imperfecta type 2
Danio rerio, Alliance of Genome Resources disease annotations

An osteogenesis imperfecta that is characterized by bone fragility and perinatal lethality and has material basis in dominantly inherited mutations in the COL1A1 gene on chromosome 17q21.33 or the COL1A2 gene on chromosome 7q21.3.

Identifier: DOID:0110341
Synonyms: OI2; OIC; OI type 2; OI type II; osteogenesis imperfecta congenita; osteogenesis imperfecta congenita, perinatal lethal form
Parent terms: is a autosomal dominant disease; is a osteogenesis imperfecta
Evidence codes: IEA electronic annotation

Associated genes (4):
- col1a1a (collagen, type I, alpha 1a): implicated via orthology, IEA based on COL1A1 (Hsa), Col1a1 (Mmu)
- col1a1b (collagen, type I, alpha 1b): implicated via orthology, IEA based on COL1A1 (Hsa), Col1a1 (Mmu)
- col1a2 (collagen, type I, alpha 2): implicated via orthology, IEA based on COL1A2 (Hsa)
- smpd3 (sphingomyelin phosphodiesterase 3): implicated via orthology, IEA based on Smpd3 (Mmu)
